Signature: StemCell_Young03_142genes
Species: Homo sapiens
Database: GeneSigDB
Description: Table 2. Selected genes regulated by E2F1 and/or E2Fdb Gene groups are shown in their entirety except for those marked by (*). Fold induction is the average of four total independent experiments for three clones for E2F1-ER and three total experiments for two clones for E2Fdb-ER using the Affymetrix MAS 5.0 comparison analysis. Regular text denotes genes in category (A) (see text); bold text category (B)  italics (C)  and bold italics (D). All experiments were done as described in Table 1
Tissue: Stem Cell
Study organism: Human
Platform: affy_HG-U95A
Source paper: PMID 14562049, Table21

Genes (127):
- ACOX1 (acyl-CoA oxidase 1)
- BDNF (brain derived neurotrophic factor)
- BIRC3 (baculoviral IAP repeat containing 3)
- CASP8 (caspase 8)
- CCNA2 (cyclin A2)
- CCNB1 (cyclin B1)
- CCND3 (cyclin D3)
- CCNE1 (cyclin E1)
- CCNE2 (cyclin E2)
- CDC14B (cell division cycle 14B)
- CDC25A (cell division cycle 25A)
- CDC27 (cell division cycle 27)
- CDC45 (cell division cycle 45)
- CDC6 (cell division cycle 6)
- CDKN1C (cyclin dependent kinase inhibitor 1C)
- CDT1 (chromatin licensing and DNA replication factor 1)
- CDX2 (caudal type homeobox 2)
- CFLAR (CASP8 and FADD like apoptosis regulator)
- DBF4 (DBF4-CDC7 kinase regulatory subunit)
- DDB2 (damage specific DNA binding protein 2)
- EN2 (engrailed homeobox 2)
- EPOR (erythropoietin receptor)
- ERCC1 (ERCC excision repair 1, endonuclease non-catalytic subunit)
- ERCC3 (ERCC excision repair 3, TFIIH core complex helicase subunit)
- ERCC4 (ERCC excision repair 4, endonuclease catalytic subunit)
- ERCC5 (ERCC excision repair 5, endonuclease)
- ERCC6 (ERCC excision repair 6, chromatin remodeling factor)
- FAS (Fas cell surface death receptor)
- FGF9 (fibroblast growth factor 9)
- FGFR2 (fibroblast growth factor receptor 2)
- FGFR3 (fibroblast growth factor receptor 3)
- GADD45A (growth arrest and DNA damage inducible alpha)
- GADD45B (growth arrest and DNA damage inducible beta)
- H1-0 (H1.0 linker histone)
- H1-10 (H1.10 linker histone)
- H2AC17 (H2A clustered histone 17)
- H2AC19 (H2A clustered histone 19)
- H2AC6 (H2A clustered histone 6)
- H2AC7 (H2A clustered histone 7)
- H2AX (H2A.X variant histone)
- H2BC11 (H2B clustered histone 11)
- H2BC5 (H2B clustered histone 5)
- H3-3B (H3.3 histone B)
- H4C15 (H4 clustered histone 15)
- HBEGF (heparin binding EGF like growth factor)
- HOXA11 (homeobox A11)
- HOXA4 (homeobox A4)
- HOXA5 (homeobox A5)
- HOXA7 (homeobox A7)
- HOXA9 (homeobox A9)
- HOXD8 (homeobox D8)
- IGF1R (insulin like growth factor 1 receptor)
- IGF2R (insulin like growth factor 2 receptor)
- LHX2 (LIM homeobox 2)
- MAGEA1 (MAGE family member A1)
- MAGEA11 (MAGE family member A11)
- MAGEA12 (MAGE family member A12)
- MAGEA2 (MAGE family member A2)
- MAGEA3 (MAGE family member A3)
- MAGEA4 (MAGE family member A4)
- MAGEA6 (MAGE family member A6)
- MAGEA8 (MAGE family member A8)
- MAGEB4 (MAGE family member B4)
- MCL1 (MCL1 apoptosis regulator, BCL2 family member)
- MCM4 (minichromosome maintenance complex component 4)
- MEGF9 (multiple EGF like domains 9)
- MNX1 (motor neuron and pancreas homeobox 1)
- MRE11 (MRE11 double strand break repair nuclease)
- MSX1 (msh homeobox 1)
- MSX2 (msh homeobox 2)
- NFKB1 (nuclear factor kappa B subunit 1)
- NFKB2 (nuclear factor kappa B subunit 2)
- NKX2-2 (NK2 homeobox 2)
- NKX2-5 (NK2 homeobox 5)
- NKX3-2 (NK3 homeobox 2)
- NPAT (nuclear protein, coactivator of histone transcription)
- NTF3 (neurotrophin 3)
- ORC2 (origin recognition complex subunit 2)
- PA2G4 (proliferation-associated 2G4)
- PBX3 (PBX homeobox 3)
- PCNA (proliferating cell nuclear antigen)
- PDGFRA (platelet derived growth factor receptor alpha)
- PEX1 (peroxisomal biogenesis factor 1)
- PEX11B (peroxisomal biogenesis factor 11 beta)
- PEX13 (peroxisomal biogenesis factor 13)
- PEX14 (peroxisomal biogenesis factor 14)
- PEX19 (peroxisomal biogenesis factor 19)
- PEX2 (peroxisomal biogenesis factor 2)
- PEX5 (peroxisomal biogenesis factor 5)
- PEX7 (peroxisomal biogenesis factor 7)
- PIK3C3 (phosphatidylinositol 3-kinase catalytic subunit type 3)
- PITX1 (paired like homeodomain 1)
- PITX3 (paired like homeodomain 3)
- PMS2 (PMS1 homolog 2, mismatch repair system component)
- POLD4 (DNA polymerase delta 4, accessory subunit)
- POLE (DNA polymerase epsilon, catalytic subunit)
- POLE2 (DNA polymerase epsilon 2, accessory subunit)
- PPARD (peroxisome proliferator activated receptor delta)
- PRAME (PRAME nuclear receptor transcriptional regulator)
- PROX1 (prospero homeobox 1)
- PRRX1 (paired related homeobox 1)
- RAD1 (RAD1 checkpoint DNA exonuclease)
- RAD51B (RAD51 paralog B)
- RAD51C (RAD51 paralog C)
- RAD52 (RAD52 DNA repair protein)
- RASGRF1 (Ras protein specific guanine nucleotide releasing factor 1)
- RECQL (RecQ like helicase)
- REL (REL proto-oncogene, NF-kB subunit)
- RELB (RELB proto-oncogene, NF-kB subunit)
- RFC4 (replication factor C subunit 4)
- RPA1 (replication protein A1)
- RRM2 (ribonucleotide reductase regulatory subunit M2)
- SIX1 (SIX homeobox 1)
- SMARCA2 (SWI/SNF related BAF chromatin remodeling complex subunit ATPase 2)
- TANK (TRAF family member associated NFKB activator)
- TGFA (transforming growth factor alpha)
- TNF (tumor necrosis factor)
- TNFAIP3 (TNF alpha induced protein 3)
- TNFRSF10B (TNF receptor superfamily member 10b)
- TNFRSF1A (TNF receptor superfamily member 1A)
- TRAF2 (TNF receptor associated factor 2)
- TRAF6 (TNF receptor associated factor 6)
- UVRAG (UV radiation resistance associated)
- VEGFA (vascular endothelial growth factor A)
- VEGFC (vascular endothelial growth factor C)
- XPC (XPC complex subunit, DNA damage recognition and repair factor)
- XRCC4 (X-ray repair cross complementing 4)
